# HP_HYPOAUTOFLUORESCENT_RETINAL_LESION

Organism: Homo sapiens
Source: MSigDB 2026.2.Hs, Human Phenotype Ontology

Hypoautofluorescent retinal lesion. Decreased amount of autofluorescence in the retina as ascertained by fundus autofluorescence imaging. []

Members (13):
- CFH (complement factor H)
- CFI (complement factor I)
- CLN3 (CLN3 lysosomal/endosomal transmembrane protein, battenin)
- CWC27 (CWC27 spliceosome associated cyclophilin)
- EFEMP1 (EGF-like fibulin extracellular matrix protein 1)
- FSD1L (fibronectin type III and SPRY domain containing 1 like)
- IDH3G (isocitrate dehydrogenase (NAD(+)) 3 non-catalytic subunit gamma)
- KIZ (kizuna centrosomal protein)
- RPGR (retinitis pigmentosa GTPase regulator)
- SAMD7 (sterile alpha motif domain containing 7)
- TBC1D32 (TBC1 domain family member 32)
- TLCD3B (TLC domain containing 3B)
- UBAP1L (ubiquitin associated protein 1 like)

Exact source: HP:0025159
